Gene list: 16636340-Table2
Species: Homo sapiens
Database: Harmonizome dataset GeneSigDB Published Gene Signatures
Study: PMID:16636340
Link: http://genesigdb.org/genesigdb/signaturedetail.jsp?signatureId=16636340-Table2
Set type: PubMedID
Association: gene-PubMedID associations by PubMedID of publication reporting gene signature
Measurement: association by data aggregation

Genes (80):
- ITGA6 (integrin subunit alpha 6)
- NAT1 (N-acetyltransferase 1)
- AGR2 (anterior gradient 2, protein disulphide isomerase family member)
- EN1 (engrailed homeobox 1)
- USP34 (ubiquitin specific peptidase 34)
- TSPAN1 (tetraspanin 1)
- FOXO3 (forkhead box O3)
- IGHV3-7 (immunoglobulin heavy variable 3-7)
- RARRES1 (retinoic acid receptor responder 1)
- FGFBP1 (fibroblast growth factor binding protein 1)
- TFF1 (trefoil factor 1)
- CEACAM6 (CEA cell adhesion molecule 6)
- LRRC31 (leucine rich repeat containing 31)
- CCNO (cyclin O)
- JMJD7 (jumonji domain containing 7)
- DUSP4 (dual specificity phosphatase 4)
- SLC1A1 (solute carrier family 1 member 1)
- SNAI1 (snail family transcriptional repressor 1)
- ELMO2 (engulfment and cell motility 2)
- REPS2 (RALBP1 associated Eps domain containing 2)
- TOM1L1 (target of myb1 like 1 membrane trafficking protein)
- SOD2 (superoxide dismutase 2)
- KCNG1 (potassium voltage-gated channel modifier subfamily G member 1)
- KIF5C (kinesin family member 5C)
- SCGB2A2 (secretoglobin family 2A member 2)
- KLK7 (kallikrein related peptidase 7)
- COXFA4L2 (cytochrome c oxidase hypoxia associated subunit FA4L2)
- IGHG1 (immunoglobulin heavy constant gamma 1 (G1m marker))
- TFPI2 (tissue factor pathway inhibitor 2)
- DNALI1 (dynein axonemal light intermediate chain 1)
- TRAF3IP2 (TRAF3 interacting protein 2)
- NRTN (neurturin)
- ANXA9 (annexin A9)
- UCHL1 (ubiquitin C-terminal hydrolase L1)
- WWTR1 (WW domain containing transcription regulator 1)
- TUBB2B (tubulin beta 2B class IIb)
- ARHGDIA (Rho GDP dissociation inhibitor alpha)
- KRT16 (keratin 16)
- TTYH1 (tweety family member 1)
- HTATSF1 (HIV-1 Tat specific factor 1)
- KLK9 (kallikrein related peptidase 9)
- HTR2B (5-hydroxytryptamine receptor 2B)
- PDE4DIP (phosphodiesterase 4D interacting protein)
- TIMP4 (TIMP metallopeptidase inhibitor 4)
- BAG2 (BAG cochaperone 2)
- IGHV4-61 (immunoglobulin heavy variable 4-61)
- HPX (hemopexin)
- TFF3 (trefoil factor 3)
- MSMB (microseminoprotein beta)
- RND1 (Rho family GTPase 1)
- ALCAM (activated leukocyte cell adhesion molecule)
- MALL (mal, T cell differentiation protein like)
- SERPINB5 (serpin family B member 5)
- CYP2B6 (cytochrome P450 family 2 subfamily B member 6)
- MAST4 (microtubule associated serine/threonine kinase family member 4)
- FGFR3 (fibroblast growth factor receptor 3)
- KRT6A (keratin 6A)
- KLK5 (kallikrein related peptidase 5)
- SCUBE2 (signal peptide, CUB domain and EGF like domain containing 2)
- SLC44A4 (solute carrier family 44 member 4)
- CD24P4 (CD24 molecule pseudogene 4)
- CLGN (calmegin)
- PIERCE1 (piercer of microtubule wall 1)
- EPHB3 (EPH receptor B3)
- UBE4B (ubiquitination factor E4B)
- TMSB15A (thymosin beta 15A)
- IGHM (immunoglobulin heavy constant mu)
- MLPH (melanophilin)
- COL2A1 (collagen type II alpha 1 chain)
- SRRT (serrate, RNA effector molecule)
- ENO1 (enolase 1)
- BCAS1 (brain enriched myelin associated protein 1)
- IMPA2 (inositol monophosphatase 2)
- ALAD (aminolevulinate dehydratase)
- CLCA2 (chloride channel accessory 2)
- TOX3 (TOX high mobility group box family member 3)
- ROPN1B (rhophilin associated tail protein 1B)
- HMGCS2 (3-hydroxy-3-methylglutaryl-CoA synthase 2)
- KLHL24 (kelch like family member 24)
- SLC2A8 (solute carrier family 2 member 8)
